Structure: embryonic/larval fan-shaped body - primordial
Species: Drosophila melanogaster
Database: Alliance of Genome Resources curated wild-type expression
Description: The primordium of the adult fan-shaped body in the larval posterior inferior protocerebrum (IPp or CPM). It consists of a bilaterally symmetrical slightly curved, horizontal, bar-shaped structure of tufts of filopodia, with undifferentiated synapses, branching off axon bundles stretching from the midline region posterior and adjacent to the mushroom body medial lobe, to a plexus slightly medial to the peduncle. In the late larval brain both halves are interconnected by a plexus of commissural fibers. It is formed by fan-shaped body pioneer neurons in the embryo/early larva and grows during larval development as it is invaded by secondary neurons (Andrade et al., 2019).
Identifier: FBbt:00111207
Synonyms: embryonic/larval fan-shaped body; immature fan-shaped body; immature FB; larval fan-shaped primordium; prFB
Parent terms: is a primordium; is a synaptic neuropil domain; part of larval posterior inferior protocerebrum

Genes expressed here (1):
- pnt (pointed): (wandering third instar larval stage, in situ reporter) PMID:23618231
